# ZNF467 (zinc finger protein 467)

Organism: Homo sapiens
Source: ChEA3 tissue library, pancreas
Content: genes co-expressed with the factor in samples of this tissue

Co-expressed genes (300):
USF2, SH2D3C, FES, CYTH4, EVL, ZNF362, DOK3, LIMD2, SEPTIN1, JAK3, MFNG, BRD3, INPP5D, DNAJC4, MYO1F, SPI1, KANK3, RASAL3, RAMP3, GPBAR1, NCF4, HLA-DPB1, RNF166, PARVG, ARHGAP9,
GNAI2, HSPA12B, ITGAM, YPEL3, FGD3, SH2B2, ABI3, PSTPIP1, AKNA, PTPN6, WAS, RGS14, HLA-DPA1, EPOR, CPLX1, SSBP4, RAMP2, RENBP, RARA, PYCARD, AC255361.1, POU2F2, CSK, PTPN7, LSP1,
ARHGAP30, GMIP, CORO1A, RASGRP2, NHERF2, TYROBP, CBFA2T3, CSF3R, MOB3A, RAB11B, TRBC1, CD7, VASH1, SLA, FMNL1, APOL3, PLEKHO2, TGFB1, IRF8, MYO1G, CD34, ITGAL, TBC1D10C, ZNF385A, KCNAB2,
CRTC1, ARRB2, GPSM3, GIMAP1, C11orf21, EGFL7, CTB-133G6.1, ARHGEF15, LYL1, SEPTIN6, CCDC92, SP140, SHANK3, UNK, PRR14, PILRA, HCK, PLEKHO1, HK3, FGR, CD37, MAP4K1, DTX1, SCARF1, TNFSF12,
ARHGAP45, FBRS, NCKAP1L, STK10, FCGR3A, DOCK8, KLF2, PIK3CD, EXOC3L2, OTUD5, HLA-DMA, FAM110A, MYO9B, TSC22D3, CYTH1, CMAHP, TCEA2, PIK3R5, SLA2, GIMAP5, AOAH, ATN1, TNIP2, COLQ, NOP53,
AIM2, CHKB-CPT1B, PTPRC, LILRB2, KIF21B, FGD2, PIK3R6, MAP3K3, CDK9, TBKBP1, RCSD1, SASH3, NAA60, THEMIS2, SIGLEC9, TNFSF13B, PRAM1, HLA-DMB, IGLL5, CD3E, NLRC3, AC005086.3, LILRB1, CD2, ZRSR2,
CSNK1G2, AIF1, IQSEC1, MS4A7, TLE2, IFFO1, NCKAP5L, PPM1M, TSC22D4, PCED1B, EPSTI1, CD53, ELL, ABHD17A, PTPN18, CARD8, OBSL1, PALMD, R3HDM4, JAML, SHC2, CELF2, SMIM5, SIPA1, NCF1,
MXD4, HVCN1, IFI16, IL16, PGLS, HCLS1, CCL14, CARD19, TASL, CFAP410, AKAP17A, FAXDC2, DEF6, GYPC, ACKR1, IL2RB, MEF2C, CCDC69, GVINP1, LRRC25, CD1C, LDB1, CCDC106, INAFM1, RFX1,
RBM38, MMP24OS, USP20, LTB, FYB1, LCK, RASSF2, AC009950.1, CALHM6, TFEB, PTPRCAP, PTP4A3, SNX20, TRANK1, FBRSL1, CTB-159G17.4, NHSL2, DPEP2, CSF2RB, FAM193B, DTHD1, PYHIN1, LCP2, EGR2, XXBAC-BCX360G3.2,
XXBAC-BPG554J19.2, TP53I13, FERMT3, MARCHF2, IGHV4-34, EGLN2, DOCK2, PPDPF, CLEC7A, ULK1, DENND4B, CORO7, GJA5, PCBP4, TRAF3IP3, ARID5A, NKG7, FABP4, GRAMD1A, LILRA1, AHDC1, RFTN1, CPNE5, KDM6B, MEOX2,
RP11-75L1.2, WIPF1, MAST3, C1orf162, CD244, LAT, TLE5, CR1, TIPE2, APBB1IP, C19orf38, MEFV, GZMA, RBM33, CCDC88C, RIN3, PLEK, CTD-2192J16.22, TAGAP, EVI2B, ISG20, FLI1, RASIP1, IER2, CD84,
PIK3CG, NCF1B, TNS2, MMP25, IRAK3, AL078584.1, FCHSD1, ARHGAP25, NPDC1, CIITA, INPP5E, MICAL1, PLCB2, EVA1B, TRAC, CLECL1, CST7, ARHGDIB, WDFY4, AKAP8L, PREX2, SLAMF6, RPL28, BANP, CXCR2
